GO term: diacylglycerol-dependent serine/threonine kinase activity
Species: Macaca mulatta
Database: Gene Ontology annotations
Description: Catalysis of the reaction: ATP + a protein = ADP + a phosphoprotein. This reaction requires diacylglycerol.
Identifier: GO:0004697
Synonyms: diacylglycerol-activated phospholipid-dependent PKC activity; diacylglycerol-activated phospholipid-dependent protein kinase C activity; PKC activity
Parent terms: is a protein serine/threonine kinase activity
Child terms with annotated genes: calcium,diacylglycerol-dependent serine/threonine kinase activity (5); diacylglycerol-dependent, calcium-independent serine/threonine kinase activity (7)
Aspect: molecular function
Evidence codes: IEA electronic annotation

Genes annotated directly: enables, IEA (16):
DGKQ, PKN1, PKN2, PKN3, PRKCA, PRKCB, PRKCD, PRKCE, PRKCG, PRKCH, PRKCI, PRKCQ, PRKCZ, PRKD1, PRKD2, PRKD3
